ZNF286B (zinc finger protein 286B (pseudogene))
Homo sapiens, ChEA3 tissue library, lymphatic

Content: genes co-expressed with the factor in samples of this tissue

Co-expressed genes (300):
SLC71A3P, RP11-252A24.2, EXO5, ZC3H10, PDPK1, MRPS31P5, BRD3OS, ZNF969P, AC008132.13, EMG1, AC093642.5, RP1-37E16.12, THTPA, Z97634.3, RP4-614O4.11, CASP8AP2, NKAPP1, ZNF718, RP11-43F13.1, DUSP19, UBE2Q2P2, BRI3BP, MRPS31P4, KIF27, ZNF345,
RPSAP41, TIMM23B, PARGP1, ZNF596, UBE2Q2P1, ARHGEF38, TPTEP1, CHFR, AC213203.1, DCP1A, CCDC200, CSNK1G1, CREB1, ZNF383, AC092835.2, CHRNB2, ZNF518A, LINC00680, WASHC2EP, PIGBOS1, ZNF154, ZNF550, RP11-15H20.8, MBLAC1, CD99P1,
DEFB109B, CCDC183, RP3-465N24.5, NOL12, MISFA, PFN1P8, TMEM191C, TRIM17, POLR1HASP, BMS1P2, RNASE11, HCG22, ANOS2P, NBPF5P, CTD-2116N17.1, RP11-343C2.9, TRGV1, RIOX1, FUT4, PRIM2, RP11-303G3.6, RP11-885B4.2, SUGT1, AC130709.1, HSFY2,
RP11-128B16.5, BMS1P4, ENPP7P1, ZNF705A, RPL23AP53, RFX4, WASHC2FP, CTD-2547E10.6, FDPSP7, RP1-283E3.4, MIPEPP3, ERICH6, RP1-172N19.1, FER1L5, UCHL3, LASP1NB, AC005779.2, CFAP99, LA16C-306E5.2, PDXDC2P, AC009120.3, FAM238A, STPG4, RP11-27I1.4, RP11-123K3.4,
BMS1P7, ALG1L2, RP11-402G3.5, CTD-2313N18.7, LINC00674, PFN1P4, NBPF3, RP11-113D6.10, ANKRD18CP, TSSK1B, ZFP90, CCDC179, PGBD4P3, CROCCP3, CDIPTOSP, GS1-259H13.13, RP11-73B2.6, PDZK1P1, H1-12P, RP11-100G15.12, SUGT1P1, NOS2P3, TRPC5OS, RP11-6B6.3, H2BC1,
SUGT1P3, RP11-206L10.8, FAM236A, RP11-343C2.7, SPDYE18, RP11-505K9.4, SMURF2P1, RP11-145E5.5, VPS11, TDH, PARG, ARMH4, CTB-161M19.2, RP5-937E21.8, ANKRD20A5P, TEX21P, STRIP1, ACYP2, IQCH, RP1-302G2.5, RP11-402G3.3, TRIM26BP, MRPL35P3, FIGNL2, TMEM102,
RP11-111F5.5, TUBA3E, CCDC180, SUZ12P1, R3HDM2, RP11-453E17.3, JRK, CEP164P1, MAPKBP1, CXorf51B, PPP1R2, GOLGA8M, CST13P, PLA2G15, TPTE, PPP1R2B, DEFB109D, SLC44A3-AS1, TUBA3C, RP11-58E21.1, ERCC4, RP11-141C7.2, RP11-574E24.3, ZC3H12B, RPL7P42,
RP11-84A14.6, CHMP4A, CH17-478G19.2, AC007875.2, RP11-475I24.9, DET1, SUGT1P2, SPNS1, GAPDHS, RP11-262H14.11, CATSPERZ, CSPG4P11, OR7E126P, GNRHR, ZNF605, RP11-346J10.2, CTD-2666L21.1, RPL23AP87, RP11-643G16.4, RP11-392E22.5, C16orf82, RP11-508N22.9, RP11-382B18.5, LRRC37BP1, NBPF1,
RP11-690I21.3, HLA-L, SMIM2, AC007228.8, VMA12, CSPG4P10, IDSP1, GPR79P, ZBTB45P1, RP11-763B22.3, ZC3H6, TRGV2, ZNF778, SERGEF, XX-FW81066F1.2, TRGV3, RP3-511B24.5, RP11-192I24.1, HMGB3P20, TTC36, RP11-407P15.1, PFN1P3, C6orf47, ZNF512, RP11-69A21.2,
RP11-795F19.5, RNY4P13, LRRC77P, BEND3P1, SLC25A51, PGAM2, GLUD1P3, RP11-458D21.5, RP11-504P24.3, KIZ, RP4-533D7.3, ABHD11, WEE2, AF011889.5, TPTE2P2, AC068279.3, SHQ1, HCG27, GJA9, RP11-322N21.2, SDHAP1, AC004381.8, RP11-106M3.2, AC010547.9, ESRRAP2,
SLX1B, ATE1OSP, ADAM7, BMS1P3, AC023908.1, NKX6-2, AC096579.13, RP11-574K11.31, CCDC150P1, AC005154.7, OBI1, HERC2P4, ZKSCAN2, RBBP4P2, SRP54-AS1, RP13-33H18.1, RPS21P4, RP11-141C7.5, PARP4P3, C20orf204, RP11-204M4.2, MDP1, ALX3, ZNF785, AC016582.2,
SSUH2, FBXO24, C10orf143, LIAT1, PAIP2, DCAF8L2, CYP4F29P, RP11-495P10.10, GANC, AL450992.6, ERVK3-1, MATN1, HAUS5, GHRL, ST3GAL1P1, RP11-756A22.7, NUPR2, NBDY, GLUD1P2, RP11-894J14.5, CH17-472G23.2, HSPA14, AP000304.12, FADD, TMEM191A
